# positive regulation of MHC class I biosynthetic process

Organism: Xenopus laevis
Source: Gene Ontology annotations
Aspect: biological process
Evidence codes: IEA electronic annotation

Any process that activates or increases the frequency, rate or extent of the chemical reactions and pathways resulting in the formation of MHC class I.

Genes annotated directly (2):
- hsph1.L (heat shock protein family H (Hsp110) member 1 L homeolog): acts upstream of or within, IEA
- hsph1.S (heat shock protein family H (Hsp110) member 1 S homeolog): acts upstream of or within, IEA

Identifier: GO:0045345
Synonyms: positive regulation of major histocompatibility complex class I biosynthesis; positive regulation of major histocompatibility complex class I biosynthetic process; positive regulation of MHC class I anabolism; positive regulation of MHC class I biosynthesis; positive regulation of MHC class I formation; positive regulation of MHC class I synthesis
Parent terms: is a positive regulation of macromolecule biosynthetic process; is a regulation of MHC class I biosynthetic process
Regulates: positively regulates MHC class I biosynthetic process
